# URIDINE 5'-TRIPHOSPHATE

Organism: Homo sapiens
Source: DGIdb

Targets (4):
- P2RY11 (purinergic receptor P2Y11): agonist; GuideToPharmacology
- P2RY2 (purinergic receptor P2Y2): agonist; GuideToPharmacology
- P2RY4 (pyrimidinergic receptor P2Y4): agonist; GuideToPharmacology
- P2RY6 (pyrimidinergic receptor P2Y6): agonist; GuideToPharmacology
